C5orf64
Homo sapiens, miEAA, miRTarBase mature

microRNAs (13):
hsa-miR-3124-3p hsa-miR-384 hsa-miR-4299 hsa-miR-4456 hsa-miR-4666b hsa-miR-505-3p hsa-miR-548q hsa-miR-587 hsa-miR-6729-3p hsa-miR-6795-3p hsa-miR-6826-3p hsa-miR-6887-3p hsa-miR-7978
